Organism: Caenorhabditis elegans
Source: GTRD 18.06 (part 1 of 2)
Method: at least one ChIP-seq meta-cluster of the factor in the promoter, -1000 to +100 bp from the transcription start site

Bound genes (3426):
21ur-10205 21ur-10250 21ur-10291 21ur-10433 21ur-1052 21ur-10524 21ur-10547 21ur-10581 21ur-10710 21ur-10734 21ur-10890 21ur-10927 21ur-11063 21ur-11069 21ur-11151 21ur-11158 21ur-11187 21ur-11261 21ur-11359 21ur-1139 21ur-11431 21ur-11529 21ur-11604 21ur-11631 21ur-11780
21ur-11836 21ur-11966 21ur-12119 21ur-12120 21ur-12252 21ur-12264 21ur-12279 21ur-12468 21ur-12499 21ur-1261 21ur-12719 21ur-12729 21ur-12748 21ur-12756 21ur-12807 21ur-12859 21ur-12945 21ur-13046 21ur-13202 21ur-13256 21ur-13331 21ur-13444 21ur-13468 21ur-13550 21ur-1357
21ur-1359 21ur-13616 21ur-13651 21ur-13723 21ur-13751 21ur-138 21ur-13946 21ur-13979 21ur-14023 21ur-14027 21ur-14129 21ur-14207 21ur-14295 21ur-14312 21ur-14318 21ur-14492 21ur-14516 21ur-14557 21ur-14590 21ur-14646 21ur-14678 21ur-14704 21ur-14718 21ur-14724 21ur-14776
21ur-14806 21ur-14922 21ur-14944 21ur-15008 21ur-15024 21ur-15028 21ur-15062 21ur-15064 21ur-15082 21ur-15099 21ur-15210 21ur-15257 21ur-15293 21ur-15419 21ur-15445 21ur-15640 21ur-15670 21ur-1572 21ur-1581 21ur-1645 21ur-168 21ur-1688 21ur-1815 21ur-1867 21ur-1908
21ur-192 21ur-206 21ur-2237 21ur-2239 21ur-2296 21ur-2361 21ur-2427 21ur-2599 21ur-2664 21ur-2888 21ur-2982 21ur-3019 21ur-3150 21ur-3341 21ur-3416 21ur-3500 21ur-3542 21ur-356 21ur-3625 21ur-3718 21ur-3824 21ur-3838 21ur-3962 21ur-3995 21ur-409
21ur-4109 21ur-4138 21ur-4180 21ur-4225 21ur-4427 21ur-4553 21ur-4615 21ur-4621 21ur-4695 21ur-4913 21ur-4977 21ur-5229 21ur-5279 21ur-5389 21ur-5528 21ur-5629 21ur-5867 21ur-592 21ur-6072 21ur-6138 21ur-62 21ur-6245 21ur-6279 21ur-6356 21ur-6358
21ur-6396 21ur-6404 21ur-6489 21ur-6499 21ur-6510 21ur-6602 21ur-6681 21ur-6692 21ur-6721 21ur-6736 21ur-6749 21ur-7216 21ur-7304 21ur-7318 21ur-7330 21ur-7725 21ur-7749 21ur-7810 21ur-7825 21ur-7899 21ur-7955 21ur-8200 21ur-8209 21ur-8258 21ur-844
21ur-847 21ur-8587 21ur-865 21ur-8662 21ur-8766 21ur-8796 21ur-8832 21ur-8835 21ur-8844 21ur-8870 21ur-8889 21ur-8907 21ur-8961 21ur-9015 21ur-926 21ur-941 21ur-944 21ur-9533 21ur-9628 21ur-9639 21ur-9650 21ur-97 21ur-9826 21ur-9930 aak-2
aakb-2 aakg-4 aakg-5 aat-3 abce-1 abcf-2 abcf-3 abhd-11.2 abhd-12 abtm-1 acdh-13 acin-1 acl-6 aco-2 acs-19 acs-2 acs-4 act-1 act-2 acy-3 adh-1 adm-4 adr-1 agef-1 agl-1
ags-3 agt-2 AH9.7 aha-1 ahcy-1 ahsa-1 ain-1 aip-1 aipl-1 air-2 ajm-1 aka-1 akap-1 akap-17A akt-2 alg-1 alg-5 algn-13 algn-14 algn-5 algn-6 alh-1 alh-9 aly-2 ama-1
aman-2 ani-1 anmt-3 anr-43 anr-58 ant-1.1 apa-2 apb-1 apg-1 apm-1 app-1 aps-1 aps-2 aps-3 apt-9 apy-1 aqp-10 aqp-2 arf-1 arf-6 ari-1.4 arid-1 arp-11 arrd-19 arrd-21
arv-1 arx-3 arx-6 arx-7 asb-2 asd-1 asd-2 asg-2 ash-2 asic-2 asna-2 ast-1 atad-3 atf-4 atf-6 atf-7 atfs-1 atg-16.1 atg-18 atg-9 athp-1 atm-1 atp-1 atp-2 atp-3
atp-5 attf-2 attf-3 atx-2 ave-1 B0024.11 B0035.3 B0041.8 B0041.9 B0205.9 B0207.6 B0212.t1 B0228.t1 B0250.15 B0250.19 B0285.3 B0303.4 B0348.10 B0350.73 B0350.t1 B0361.11 B0361.13 B0361.9 B0365.10 B0393.10
B0393.12 B0395.3 B0412.6 B0412.7 B0432.10 B0457.2 B0464.6 B0464.9 B0491.6 B0495.9 B0511.17 B0523.6 B0524.6 B0546.4 baf-1 bag-1 bath-36 bath-42 bca-1 bcat-1 bcl-7 bet-2 bir-1 bir-2 bli-6
bmy-1 bop-1 bra-1 brc-1 bre-4 btbd-10 btf-1 bub-1 bud-31 C01A2.1 C01B10.48 C01B10.9 C01C4.5 C01G10.10 C01G10.7 C01G10.9 C01G6.13 C01G8.10 C02B10.3 C02B10.4 C02B4.8 C02B4.t2 C02B8.6 C02D5.2 C02F12.t1
C02F5.10 C02F5.15 C03A3.2 C03A3.8 C03A3.t1 C03B1.16 C03H5.3 C03H5.5 C04A11.t1 C04A2.11 C04A2.t1 C04C11.8 C04E7.t1 C04G6.12 C04G6.2 C05A2.2 C05B10.19 C05D2.12 C05D2.13 C05D2.16 C05D2.17 C05G6.t1 C06A1.9 C06A5.3 C06B3.6
C06B3.7 C06G1.t1 C06G4.t1 C07A9.14 C07A9.9 C07E3.15 C07H6.14 C07H6.2 C07H6.9 C08B11.13 C08D8.3 C08D8.6 C08E8.12 C08F8.13 C08F8.9 C08H9.16 C09B7.2 C09E7.7 C09G5.7 C09G9.1 C09H10.11 C09H10.13 C09H10.5 C10C6.8 C10F3.15
C11D2.4 C13G3.6 C13G3.8 C14A11.9 C14B9.10 C14B9.11 C14B9.14 C14B9.t1 C14B9.t2 C14C10.8 C14F11.14 C14F11.15 C14F11.26 C14F11.29 C14F11.31 C14F11.t1 C14F5.10 C14F5.11 C15A11.10 C15C6.3 C15C7.12 C15F1.15 C15H11.11 C15H9.9 C16A11.2
C16A3.11 C16B8.t2 C16B8.t3 C16C10.4 C16C2.7 C16D9.10 C16D9.11 C16D9.13 C16H3.3 C16H3.6 C16H3.t1 C17C3.1 C17C3.22 C17C3.23 C17G1.9 C17G10.14 C17H12.2 C17H12.31 C17H12.32 C17H12.35 C18A11.1 C18A11.13 C18A3.12 C18A3.14 C18B12.4
C18B12.9 C18B2.4 C18D11.3 C18E9.5 C18H7.16 C23G10.7 C23H4.11 C24D10.4 C24D10.47 C24D10.6 C24F3.2 C24F3.7 C24G6.10 C24G6.12 C24H11.13 C24H11.2 C24H11.t1 C24H12.4 C25A1.1 C25A1.15 C25A1.16 C25A11.2 C25F6.12 C25F6.15 C26B2.12
C26B2.7 C26C6.12 C26D10.3 C26D10.4 C26E6.16 C26F1.13 C26F1.14 C26F1.3 C27A2.10 C27A2.t1 C27C12.1 C27C12.4 C27F2.10 C27F2.9 C27H5.9 C27H6.5 C28A5.7 C28G1.2 C28G1.9 C28G1.t1 C29E4.12 C29F7.t2 C30C11.14 C30E1.9 C30F12.2
C31E10.5 C31E10.6 C31H1.97 C32A3.7 C32D5.11 C33A11.2 C33A12.3 C33A12.4 C33G3.12 C33G3.t2 C34B4.2 C34B7.1 C34C12.2 C34C12.8 C34C12.9 C34D10.1 C34E10.10 C34F6.18 C34F6.7 C34G6.13 C35B8.3 C35B8.6 C35C5.9 C35D10.18 C35E7.t1
C36A4.12 C36B1.16 C36E6.2 C36E8.11 C37A2.8 C37A2.t1 C37C3.16 C37C3.2 C37C3.9 C37H5.15 C37H5.16 C37H5.5 C38C5.2 C38C6.9 C38C6.t1 C39E9.12 C40H5.13 C40H5.t1 C41D11.3 C42D4.13 C42D4.17 C42D8.14 C42D8.t1 C43G2.30 C43G2.t1
C45B11.8 C45B11.9 C45G9.11 C45G9.2 C46C11.5 C46C2.12 C46C2.2 C46C2.8 C46F11.4 C47D12.2 C47E8.4 C47G2.19 C47G2.22 C47G2.3 C47G2.4 C47G2.6 C48E7.1 C49A9.10 C49F8.10 C49H3.14 C49H3.3 C50B6.3 C50E3.5 C50F4.4 C51E3.12
C51F7.3 C51F7.4 C52B9.16 C52B9.4 C52E4.14 C52E4.7 C52E4.8 C53B4.3 C53B7.3 C53B7.8 C53C7.t1 C53C7.t2 C53H9.2 C53H9.3 C54C6.9 C54E4.10 C54E4.5 C54G4.16 C54H2.10 C55A6.1 C55A6.10 C56A3.4 C56A3.5 C56C10.15 cab-1
cacn-1 calf-1 calu-1 calu-2 cap-1 cap-2 cash-1 cav-2 cbp-1 CC8.2 ccar-1 ccch-3 ccdc-12 ccdc-47 cct-1 cct-2 cct-5 cct-6 cct-7 cct-8 ccz-1 cdc-14 cdc-48.1 cdc-6 cdc-73
cdgs-1 cdk-4 cdk-7 cdk-9 cdl-1 cdo-1 cdt-1 cebp-1 cebp-2 cec-5 ced-11 ced-5 cee-1 ceh-20 ceh-38 ceh-39 cel-1 cept-2 cert-1 cest-24 cest-5.1 cfim-1 cgh-1 chaf-2 chch-3
chd-7 chin-1 chk-1 chmp-7 chtb-3 ciao-1 ciao-2B cic-1 cids-2 cisd-3.2 citk-1 citk-2 cki-2 cku-80 clec-104 clec-126 clec-53 clec-87 clh-5 clic-1 clik-2 clip-1 clp-4 clpp-1 cls-2
clsp-1 clu-1 cmk-1 cmtr-1 cmtr-2 cnb-1 cnk-1 cnnm-2 cnp-3 cnt-1 coa-3 coa-4 coel-1 cogc-2 cogc-3 cogc-4 cogc-8 coh-1 col-117 col-157 col-166 col-167 col-185 col-2 col-3
col-38 col-63 col-71 col-72 col-8 copd-1 copg-1 copz-1 coq-5 cox-14 cox-5A cox-5B cox-6A cox-6B cpf-2 cpg-8 cpn-3 cpr-9 cpsf-1 cpsf-2 cpt-2 cpz-1 cpz-2 crh-1 crt-1
csb-1 csc-1 csn-1 ctf-4 ctnb-1 cts-1 cul-3 cul-4 cup-14 cup-2 cwc-15 cwf-19L1 cyb-1 cyc-1 cyc-2.1 cye-1 cyk-4 cyl-1 cyn-1 cyn-10 cyn-3 cyn-4 cyn-7 czw-1 D1005.10
D1005.4 D1007.20 D1007.22 D1009.7 D1046.11 D1046.6 D1046.t1 D1053.2 D1086.8 D2005.4 D2021.5 D2021.6 D2023.1 D2023.12 D2024.15 D2024.4 D2096.14 dad-1 daf-10 daf-15 daf-16 daf-19 dagl-2 dao-5 dap-1
dbt-1 dcap-1 dcn-1 dcp-66 ddo-2 ddp-1 ddx-15 ddx-17 ddx-46 dhhc-1 dhhc-10 dhhc-14 dhhc-4 dhhc-7 dhhc-9 dhs-1 dhs-11 dhs-2 dhs-25 din-1 dip-2 disl-2 dkc-1 DL2.2 dlc-1
dld-1 dli-1 dlk-1 dlst-1 dna-2 dnbp-1 dnc-2 dnj-10 dnj-11 dnj-12 dnj-13 dnj-14 dnj-19 dnj-22 dnj-28 dnj-29 dnj-7 dnj-9 dnsn-1 dot-1.1 dph-2 dpm-3 dpsm-1 dpy-22 dpy-23
dpy-26 dpy-27 dpy-30 drap-1 drp-1 drr-2 dscc-1 dsh-2 duo-3 dvc-1 DY3.8 dyf-3 dyn-1 E01B7.2 E01G4.3 E01G4.7 E02A10.3 E02D9.1 E02H1.1 E03E2.t1 E04F6.6 eaf-1 ears-2 eas-1 eat-16
eat-6 ech-2 ecps-1 edc-4 eea-1 eef-1A.1 eef-1A.2 eef-1B.1 eef-1B.2 eef-1G eef-2 eel-1 eelo-1 eelo-2 efl-1 efr-3 eftu-2 EGAP1.1 egas-1 egg-5 egl-21 egl-30 ego-2 ehbp-1 ehs-1
eif-1 eif-2Bbeta eif-2Bdelta eif-2Bgamma eif-2gamma eif-3.B eif-3.C eif-3.D eif-3.E eif-3.H eif-3.I eif-3.J eif-4A3 eif-6 ekl-1 ekl-4 ekl-5 ekl-6 elb-1 elof-1 elpc-2 emb-1 emb-4 emc-6 emr-1
enee-1 enpl-1 enu-3.1 eor-2 epc-1 epg-5 epg-6 epg-7 epg-8 epn-1 erfa-1 erfa-3 ergi-3 erh-1 erm-1 ess-2 ets-6 evl-14 exoc-7 exos-2 exos-4.1 exos-8 exos-9 F01D4.5 F01D5.12
F01G12.15 F01G12.9 F01G12.t1 F01G4.4 F01G4.6 F02C12.3 F02D10.11 F02D10.12 F02D10.14 F02D10.t2 F02E8.12 F02E9.1 F02E9.3 F02E9.5 F07A11.10 F07A11.15 F07E5.5 F07H5.5 F08B6.1 F08B6.6 F08F3.4 F08F3.8 F08G12.3 F08G2.13 F08G2.5
F09A5.11 F09A5.3 F09B9.7 F09B9.t1 F09C8.2 F09E10.10 F09E10.14 F09E5.11 F09E5.18 F09E5.22 F09E5.3 F09E5.9 F09F7.6 F09G2.14 F09G2.2 F10D7.5 F10E9.11 F10E9.4 F10E9.5 F10E9.7 F10G7.9 F10G8.10 F10G8.12 F11A10.9 F11C1.1
F11H8.6 F12F6.11 F12F6.13 F12F6.14 F12F6.17 F13A7.14 F13C5.1 F13D11.13 F13D11.9 F13D12.10 F13D12.11 F13G11.145 F13G3.10 F13H10.11 F13H10.8 F13H6.15 F13H6.18 F13H8.2 F14B4.4 F14B4.t1 F14B4.t2 F14B8.t1 F15B9.14 F15B9.t1 F15E6.3
F15G9.5 F15G9.8 F15G9.t1 F15G9.t2 F16A11.13 F16A11.5 F16A11.7 F16B12.6 F17C11.15 F17C11.4 F17E5.2 F17H10.1 F17H10.2 F18E3.13 F18H3.1 F19B10.1 F19C6.11 F19C6.2 F19F10.11 F20D1.13 F20D1.15 F20D12.10 F20D12.12 F20H11.4 F21C10.10
F21C3.t1 F21D5.7 F21F12.2 F21F3.6 F22B3.16 F22B3.19 F22B7.t5 F22D3.4 F22D3.7 F22D6.14 F22D6.8 F22D6.9 F22E12.10 F22E12.9 F22F1.3 F22F1.t7 F22F7.7 F22G12.t1 F23C8.13 F25B4.4 F25D1.11 F25D7.11 F25D7.9 F25E5.1 F25E5.8
F25F2.1 F25F6.4 F25F6.t1 F25F6.t2 F25G6.17 F25G6.9 F25H2.15 F25H9.7 F26E4.14 F26E4.16 F26F2.7 F26F4.14 F26F4.8 F26F4.9 F26G1.1 F26H11.4 F27C1.17 F27C1.2 F27D4.4 F27D4.7 F28C10.3 F28D1.13 F28F8.12 F28F8.9 F28F8.t3
F28H6.7 F28H6.9 F28H6.t1 F29A7.3 F29A7.4 F29A7.6 F29B9.11 F29C4.12 F29C4.t1 F29G9.10 F29G9.15 F30A10.9 F31B12.3 F31B12.t1 F31D4.2 F31E3.10 F31E8.12 F31E8.13 F31E8.14 F31E8.20 F31F7.5 F31F7.6 F32A11.1 F32A6.12 F32A6.t1
F32B4.t1 F32B5.9 F32D8.12 F32D8.13 F32D8.14 F32D8.5 F32E10.10 F32H2.10 F33C8.7 F33C8.9 F33G12.6 F33G12.t1 F33H2.3 F35A5.8 F35D11.4 F35F10.1 F35F11.4 F35G12.7 F35G2.3 F36A2.7 F36A2.9 F36D3.1 F36D4.5 F36H1.13 F36H1.17
F37F2.2 F37F2.4 F38A1.8 F38A5.2 F38B6.14 F38B6.20 F38B7.3 F38E1.6 F38E11.10 F38E11.14 F38E11.9 F38E9.8 F38G1.t2 F39B2.14 F39B2.3 F39G3.3 F39H11.1 F40B5.2 F40F11.3 F40F11.5 F40F4.7 F40F8.1 F40F8.11 F40F9.14 F40F9.15
F41A4.3 F41A4.t1 F41B4.1 F41D9.11 F41D9.15 F41D9.t1 F41D9.t2 F41D9.t3 F41H10.4 F42A10.5 F42C5.14 F42C5.16 F42D1.5 F42D1.7 F42D1.t1 F42F12.14 F42F12.t1 F42H10.2 F43G6.8 F43H9.4 F43H9.5 F44A2.10 F44A2.t1 F44A6.5 F44B9.11
F44B9.8 F44E2.7 F44E2.8 F44E2.9 F44E5.14 F44E5.4 F44E5.5 F44E7.13 F44E7.17 F44E7.4 F44E7.5 F44E7.9 F44E8.43 F44E8.44 F45D3.15 F46B6.15 F46F2.12 F46H5.2 F47B10.11 F47B7.12 F47B8.3 F47C8.4 F47D12.9 F47E1.13 F47E1.t1
F47G4.9 F47G6.t1 F48A11.4 F48B9.8 F48E8.8 F48F7.5 F48G7.4 F49D11.t1 F49D11.t2 F49E10.12 F49E2.5 F52C12.2 F52C9.10 F52C9.t1 F52D10.12 F52D10.7 F52E10.8 F52H2.10 F52H2.14 F52H2.t1 F52H2.t2 F53B3.6 F53B3.8 F53C11.5 F53C3.6
F53E10.1 F53E10.6 F53F10.7 F53F8.5 F53G12.12 F53G12.16 F53H1.4 F53H4.4 F54A3.10 F54B11.5 F54C4.4 F54C9.12 F54C9.14 F54C9.16 F54C9.17 F54D10.5 F54D11.4 F54D5.18 F54D5.21 F54D5.22 F54D5.5 F54D5.9 F54D8.6 F54D8.7 F54E4.10
F54E4.13 F54E7.10 F54E7.11 F54H12.9 F55A11.1 F55A11.10 F55A11.11 F55A11.13 F55A12.16 F55A12.5 F55A4.11 F55A4.12 F55C10.8 F55F10.1 F55F3.9 F55F8.3 F55G1.7 F55G7.1 F55G7.6 F55G7.t2 F56A12.8 F56A8.10 F56A8.3 F56C11.3 F56C3.t1
F56C9.10 F56E3.6 F56F10.10 F56F3.10 F56F3.11 F56F3.t1 F56G4.6 F56H11.11 F56H9.2 F57A10.2 F57A8.1 F57B10.17 F57F5.t1 F57G12.1 F57G12.10 F57G12.8 F58A3.6 F58B3.6 F58D5.t1 F58E6.17 F58F12.1 F58G1.11 F58H1.3 F59A6.11 F59A7.8
F59C12.10 F59C12.11 F59C12.9 F59C12.t3 F59C6.15 F59C6.16 F59C6.18 F59C6.19 F59E11.5 F59E12.14 F59F5.9 fah-1 fahd-1 famh-136 fan-1 farl-11 fars-1 fat-3 fau-1 faxc-1 fbp-1 fbxa-146 fbxa-24 fbxa-90 fbxb-58
fbxb-72 fbxb-85 fbxb-88 fbxc-23 fbxc-44 fbxl-2 fce-2 fem-1 fem-2 figl-1 fipp-1 fipr-17 fkb-1 fkb-2 fkb-6 fkh-7 fld-1 flp-23 flp-33 flwr-1 fnta-1 frg-1 frm-10 frpr-14 ftt-2
fubl-1 fubl-2 fubl-3 fum-1 fust-1 fzo-1 gad-1 gbas-1 gbf-1 gbh-2 gcc-1 gcn-1 gcn-2 gcna-1 gcy-33 gei-6 gex-3 gex-4 gfi-3 gfm-1 gid-7 git-1 glb-18 gldi-4 gldi-8
gldr-2 glel-1 glit-1 glo-4 glp-4 glr-6 gly-13 gly-5 gly-7 gly-9 gmeb-1 gmn-1 gmpr-1 gmps-1 gna-1 gob-1 got-1.2 got-2.2 gpa-7 gpap-1 gpb-2 gpc-2 gphr-1 gpr-158 grk-1
grl-11 gsa-1 gsox-1 gsr-1 gss-1 gst-20 gst-27 gst-42 gst-5 gst-7 gtbp-1 gtsf-1 gut-2 H01A20.3 H04D03.5 H06A10.3 H06A10.t1 H06I04.11 H06I04.12 H06I04.13 H06I04.3 H06I04.8 H06I04.9 H09I01.2 H14A12.8
H14E04.2 H18N23.2 H21P03.7 H28G03.2 H28G03.7 H28G03.8 H35B03.2 H35N09.2 H35N09.t1 H35N09.t2 H36N01.1 H36N01.4 H37A05.6 H41C03.3 hach-1 haf-3 haf-6 har-1 hat-1 hcp-3 hcp-6 hda-11 hda-6 hel-1 hex-3
hil-3 hil-7 him-10 him-17 hinf-1 hint-3 hip-1 hira-1 his-24 his-3 his-31 his-32 his-37 his-4 his-59 his-60 his-61 his-62 his-63 his-64 his-67 his-68 hlh-11 hlh-30 hmg-1.2
hmg-20 hmg-6 hmgs-1 hpo-18 hpo-29 hpo-9 hpr-17 hpr-9 hrg-1 hrpa-1 hrpf-1 hrpf-2 hrpk-1 hrpr-1 hrpu-1 hrpu-2 hsp-1 hsp-110 hsp-3 hsp-6 hsp-60 hsp-90 hsr-9 hst-2 hst-6
htz-1 hxk-2 hyl-2 hyls-1 icd-1 icd-2 idh-2 idha-1 idhb-1 idhg-1 ifbp-1 ife-2 ifet-1 iff-2 ifg-1 ift-43 ift-81 ify-1 ikb-1 ile-2 ima-1 ima-2 imb-1 imb-3 immp-1
immt-1 imp-2 impt-1 ins-39 intk-1 ints-1 ints-2 ints-4 ints-5 ints-8 ints-9 ipla-2 ipla-6 ippk-1 iscu-1 isw-1 isy-1 jhdm-1 jmjc-1 jmjd-1.2 jmjd-4 jnk-1 jtr-1 jun-1 K01D12.18
K01G5.10 K01G5.11 K02A4.11 K02A4.3 K02A4.4 K02A4.9 K02A4.t1 K02A4.t2 K02A6.3 K02B9.6 K02B9.8 K02B9.9 K02C4.2 K02C4.7 K02C4.8 K02D10.8 K02F2.11 K02F2.5 K02F2.8 K02F3.2 K02G10.14 K02G10.9 K02H8.4 K03C7.4 K04B12.2
K04B12.8 K04D7.17 K04F10.1 K04F10.3 K04F10.7 K04G7.1 K04H4.12 K05C4.2 K05C4.7 K06A4.13 K06A4.t1 K06A9.2 K06A9.3 K06H7.2 K07A9.5 K07B1.7 K07C10.2 K07C10.5 K07C10.6 K07C10.t1 K07C5.11 K07C5.13 K07C5.3 K07D4.1 K07D4.2
K07E3.4 K07E8.13 K07E8.7 K07F5.21 K08B12.6 K08B5.5 K08B5.t1 K08D10.13 K08D12.3 K08E5.10 K08E7.11 K08E7.t1 K08F11.6 K08F11.7 K08F4.14 K08F4.3 K08F9.4 K09A11.t1 K09C8.11 K09C8.t1 K09E9.10 K09E9.8 K09G1.1 K10B2.4 K10B3.5
K10C3.10 K10D2.5 K10H10.11 K10H10.14 K11C4.6 K11D2.4 K11E4.t2 K11E4.t3 K11G9.7 K11G9.9 K11H12.12 K11H12.13 K11H12.8 K11H12.t1 K11H3.11 K11H3.t2 K12H4.5 kars-1 kat-1 kbp-3 kbp-4 kgb-1 kin-1 kin-29 kin-3

Factor: tbx-2 (T-box protein 2)
